Gene list: aberrations
Species: Homo sapiens
Database: Harmonizome dataset GeneRIF Biological Term Annotations
Set type: biological term
Association: gene-biological term associations from literature-supported statements describing functions of genes
Measurement: association by literature curation

Genes (181):
GSTP1, KRT24, LSAMP, PLSCR1, WNK2, BNIP3, PNPLA3, GSTT1, SOD3, TP53, FBXW7, NDUFB8, PTK7, ABCB1, PLAUR, REL, ERBB2, DLK1, BRAF, TTK, SPAST, BMI1, AR, ADRB2, SRSF2,
FAT1, APC, KRAS, ESR1, AICDA, CREBBP, AKT2, THADA, CBFB, P2RX7, BOLA1, SFTPA1, NF1, BMPR2, MEN1, MKI67, STAT1, TERT, RUNX2, VEGFA, FOXC1, DDX6, CTNND1, COMT, RRM2B,
POU3F4, WWP1, MAPT, SETD2, NOTCH1, DNMT3A, KMT2A, ARX, HMGA2, AURKA, CCND2, F8, IDH1, MYC, MET, HFE, FLT3, NKAIN2, ETV1, NAT2, BTRC, CDKN2A, SF3B1, PAX6, B2M,
DPP4, SMARCB1, MYCN, CDKN1B, MTHFR, BEX2, PITX2, CTBP1, DCC, SOSTDC1, ASXL1, WRN, MALT1, GSTM1, DISP1, MEG3, SLITRK1, TOP2A, XRCC1, IGH, KCNQ2, OPA1, CCNE1, BRCA2, NAV3,
HOXA9, IDH2, MEIS1, SDHD, NUP98, MRE11, CORIN, TOR1A, CYP21A2, PIK3CA, MECP2, CDKL5, BRCA1, PTEN, MGMT, MMP14, PTCH1, L1TD1, JAK2, EGFR, MEST, ETV6, RRM1, XRCC3, RAD9A,
CACNA1A, MYD88, AGAP2, PLAGL1, CIC, TBXT, BRCA3, CCND1, ERG, MDM4, CTNNB1, FOXP1, LMNA, CHEK2, NCOA2, UBE2C, STXBP1, RUNX3, MMP12, RB1, MYBL2, NAGS, IRF8, OTX2, EZH2,
FGFR2, NQO1, ADRB3, SMAD4, EMP3, FHIT, CDK4, EDNRB, CTBP2, SMC1A, ALK, WT1, KIT, IGFBP1, VPS13B, AKT1, NSD1, EPAS1, ATAD2, MIR155, RUNX1, ZNF331, CCNA2, CTNNBIP1, MSH2,
CDH1, ATM, SETBP1, CD177, PDGFRA, AURKB
